Organism: Homo sapiens
Source: Enrichr library Rare Diseases AutoRIF Gene Lists
Set type: genes associated with a disease
Resource: https://amp.pharm.mssm.edu/geneshot/

Genes (39):
EIF2B4, MTHFR, EIF2B2, CD4, COL4A1, MCC, HLA-DRB3, HLA-DRB1, CPM, C3, CD68, MSN, AQP4, FLT1, FAS, SAG, NAV1, STRADA, BCL2L11, EIF2B3, SELL, SCN1A, BAD, C5, HLA-DQB1,
HP, TNF, EIF2B5, SRI, EIF2B1, AGA, CAD, RANBP2, MARCO, HLA-A, RAN, ATM, IL10, GFAP

Set: Acute hemorrhagic leukoencephalitis
